Gene set: external granular (germinal) layer of lower rhombic lip
Species: Homo sapiens
Database: Harmonizome dataset Allen Brain Atlas Prenatal Human Brain Tissue Gene Expression Profiles
Set type: tissue
Association: gene-tissue associations by differential expression of gene across tissues
Measurement: gene expression by microarray

High expression (1643):
CELA3A, SERPINA10, CMTM4, UBXN11, ZNF556, GRAMD2A, MIS12, POTEI, FSCN3, LPCAT1, GRM1, ADAMTS8, PKN2, MTBP, DDX17, SI, KLF17, NENF, KCNA6, HINT2, HSPA2, NUP50, TSPAN33, LINC00689, CASP9,
TMEM184B, PLEKHA5, GTPBP6, KRT4, CTDSP1, COPS7B, TMEM170A, GGCX, FERMT1, GDF1, C2orf81, S1PR3, RPS9, PLPP1, KCNH2, NAALAD2, LINC01599, LOC283701, PLCL1, RDH5, MYOZ1, PIRT, CARINH, UBE2H, FGF17,
CXCL6, WNT5B, TTLL5, CSRP1, POLN, TAB2, PDIA5, IRS1, CADM3, CDC42EP4, IL2RG, CCDC167, GABRG1, TOMM6, KIAA0753, LRRN1, ITSN1, METTL1, TLR9, TMEM82, BBS5, ACE2, PLK4, RNGTT, C3orf22,
PGAP6, LRRTM1, RSPH6A, CDKL4, LTA, DPY19L1P1, PPP1R13L, EEF1AKMT1, FLJ21408, WEE2-AS1, FAM120A, TDRD6, CYP4F8, SPACDR, NBAS, THOP1, PUS1, ATP6V0A2, DYRK4, FRMPD2, UQCC3, EED, APOLD1, WNT11, SEM1,
TGFB2, PIK3C3, RHOBTB1, ACER1, PCGF2, ARHGAP6, EIF3J-DT, LOC100287704, GCAT, THADA, GALNT3, BCAN, ELMOD2, S100B, KCTD17, TMPRSS7, MTMR8, RSPO2, UMAD1, CCND1, VSIG2, PDCD6, TIMM13, SMAD5, SLC25A44,
EFR3B, ITGA7, MLIP, ABCC4, OR1D4, DIS3L2, POMT2, TTLL9, REST, PPP1R8, HTT, MBNL3, OR10W1, SMOC1, GM2A, CLDN19, KCNK16, ANGPT1, SPATA33, PPP4R4, PYCR3, SERF2, DZIP1, CDYL, NPY2R,
APOBEC4, CFAP410, TMEM147, KRTAP5-11, CFAP65, PARGP1, TLCD5, WNT5A, ABCG5, TSPAN12, SRBD1, ATP2B4, GLCCI1, HSP90B1, EFHD2, FILIP1, SLC6A19, POLE3, KLRD1, RPL23AP64, NEU4, ERCC6L2-AS1, P2RY11, GPC1, DYTN,
CCDC66, EDNRB, RRAGD, RBM12B, SLC16A2, PIK3R4, PFAS, AK1, FBLN5, EFCAB3, CHMP2B, DNPH1, MLEC, LOC79999, TTC8, WDR19, PEX11A, ZNF840P, ANOS1, CUL9, GAS2L1, SF3B5, RMDN3, DNAJC25, CDK12,
CYP4F12, SMCO4, FPR3, EVI5, COL12A1, HDHD5-AS1, WWC2, TBC1D26, LINC00999, GRID2, LIAT1, MSX2P1, CUTALP, DUSP18, RREB1, RPA4, RHOH, LOC780529, PLP1, FAM3D, BOLA2, GALNT15, NR5A1, NINJ1, SRY,
TCF19, PUF60, HMGB1P1, KATNAL2, TNP1, SIVA1, TLL1, WWTR1, TMEM256, SLC19A1, HFE, XPNPEP3, TSPAN19, GANAB, CSPP1, WDR27, RS1, TEKT2, ATP2B3, ASCC1, TCF7, DKC1, GLIPR2, DNAAF10, AR,
OMP, TMEM106C, GEMIN6, DHRS7B, STK11IP, KDSR, ABCC9, STARD7, CFAP263, TYW3, ARSJ, ITGB3BP, SRRM1, CLDN4, SSTR1, FIP1L1, PRDM6, OR10Q1, LOC643387, RP2, CD244, ZDHHC1, CRLS1, BARD1, ENPP3,
PIGO, FRZB, TFAM, LFNG, TOB1, SUGT1P3, HOGA1, CFAP221, SMIM19, THAP7-AS1, LCA5, CERS1, RNF217, AEN, NUBPL, CDH15, ATF7IP2, DNPEP, DGKH, DLL1, ZNFX1, DNAJC24, CELA2B, ARMC2, MANF,
MRPS16, ANKRD42, LRRC23, STEAP2, FBXW9, CFAP418, CIMIP5, EPDR1, LAMTOR4, MAPKAPK2, CCDC30, DONSON, PEX6, OBI1, NPNT, FOXP2, MARCHF6, SUMF2, USP29, SNHG7, PRR18, TMEM179B, TMEM107, HABP2, TSC22D4,
WDPCP, SFRP4, CFAP74, STAG2, ENO4, MORN3, PTPRT, CSMD1, VANGL1, MEIG1, NKAPP1, NME5, ARHGAP5-AS1, FUCA2, VGLL3, DNAJB11, SNORD22, TMEM208, B3GNT5, RHOD, FAM222B, LOC284912, EFHC1, KIF1B, DRD3,
GKAP1, RAB36, AQP4-AS1, CXXC5, ADGRA3, LOC729732, PMEL, GPR171, SLC16A10, FBP2, CLTRN, ZNF816, CFAP20DC, MYLK3, GMPR, LRRC2, STON1, DNAH6, RNF26, TXNRD3, CENPS, LOC389033, SAMD13, GDF10, SMAD1,
LAMA5, COL21A1, PPIL6, C8G, ENPP1, MTM1, CFAP119, CLDN25, IFT43, CUEDC1, BMX, DYDC2, TSSK3, CHURC1, HLA-DMA, SLC6A16, SMPD2, GDPD2, TRIM55, TTR, PLOD3, BAG2, DHRS4-AS1, DIPK2A, SPACA9,
PRR29, SLC12A2, LSM14A, IFT38, DYRK3, FAM74A1, SULF1, RIOX2, SLC40A1, TMEM17, GPR180, MLH1, CHID1, SIN3A, ADD3, CEP83, SPA17, GPATCH11, JHY, ASXL2, SRGAP2C, TMEM9, EPB41L4B, CCDC13, UGGT2,
ORAI3, KCNRG, RSPH3, CFAP100, PRAP1, TSHR, NAF1, ASB14, TMEM258, KCNA5, MPDZ, GHRL, TCTN2, NECAB3, ACSS1, DUSP19, HMSD, MGST1, POU2AF3, F5, OSCP1, TCL1B, VIPR2, ADIRF, RCN1,
DNAJB13, DRC10, CASC2, PARD6B, IL17RB, RGR, ZNF185, MAP7D3, CFAP90, MTCP1, TRAM1, KATNIP, ULK4, PDIA3P1, ZNF205-AS1, CAB39L, SERPINA1, POP5, NKAIN4, FAM161A, HYDIN, DCDC1, HACL1, HES4, TMTC3,
OGDH, OLIG3, KLRG1, CCDC85A, DNAH7, ST6GALNAC4, SSC4D, OLFML2B, WDR54, LPAR4, CCDC89, C1orf141, LCA5L, NUP153, FLG2, MYO5C, IFT46, ZNF295-AS1, SLC30A6, SLC8B1, DAG1, CEP162, SAE1, CARD18, FAM181A,
FAM167A-AS1, TRMT112P6, GYPC, OR10G3, PDZK1IP1, DRC2, GREB1L, SDF2L1, ZNF572, IGDCC4, C6orf118, ABCB6, CRISPLD1, CFAP210, C7orf57, SLC22A3, POLR1F, FMO2, ZP2, TNFRSF12A, CFAP70, CLDN3, PTCHD1, CALML4, STON2,
PTHLH, RFX3, ZNF396, CTSH, CFAP206, CFAP53, SPG11, DYNC2I2, DNAAF19, SMC5, PCOTH, RFC1, PRRG4, DAD1, ZNF214, GRIK1, MTDH, PTRH1, STEAP1, LRP2BP, TGFBI, CETN2, SIDT2, CBX5, LONP2,
TPTE2P3, CCDC191, BBOX1, MAT2A, SERPINC1, PUDP, AGR3, CFAP157, RPGRIP1L, EFHC2, CLDN10, OR2AG2, TPTE, CABCOCO1, OAS3, NDC1, LIG1, CATSPERG, PPP1R14A, UBXN10, TMEM232, TMEM109, GALNT4, TM9SF1, TMED10,
ABCA4, TRAF5, ROMO1, LPAR3, USP51, CALU, EMG1, CCDC57, PURB, TMEM231, WDR93, FER1L5, DDX54, RAB38, GRPR, HSD11B2, SEL1L2, SNHG10, LOC202181, STOML3, ZPBP, ILDR2, CFAP69, SPEF2, LOC100130285,
SNAPC1, IGFBPL1, TSNAXIP1, DEUP1, IQUB, ARL13B, CANX, CHCT1, UBE2J1, PTPMT1, SLFN11, PRKD3, SYPL1, PTCD3, BTN3A2, FAM228B, CD109, HMGB1, VCF2, ENKUR, IFT172, GAPVD1, RASSF9, CCDC74B, GNG12,
SCCPDH, PRDX6, STXBP4, DNAAF3, PM20D2, KRT8, CC2D2A, NPPC, RCAN3, PRDX4, ARHGAP5, TMEM220, CYP4F11, C22orf23, ELN, CFAP92, BRD7P3, CLDN22, IQCH, SYNE1, DDI2, CFAP91, CFAP96, C22orf39, AGBL4,
CTBS, KRIT1, ABCC6, GOLPH3L, FOXJ1, SOX8, RSPH4A, AGPAT2, PF4V1, TPCN1, PMAIP1, CHAC2, SPMIP6, ODF2, CLXN, ADGRE3, ACBD5, FAM117A, CIB1, DOCK8, LARS1, DPCD, CFAP251, MASP1, SF3B1,
IFT57, PSENEN, B3GALT5-AS1, LRRC9, LRRIQ1, ANXA1, FREM1, SPATA6L, MAEL, CCDC74A, ADAMTS18, GPM6B, NCOR1, EPHX2, ANTXR2, UBXN8, ZMYND10, CFAP107, SPATA24, DNAAF11, COL8A2, BBS9, PLSCR4, CCDC34, HEY2,
WDR89, VPS36, TMA16, MSX2, FAM229B, IPPK, SUGT1P4-STRA6LP-CCDC180, ORC5, MATN2, SPART, DRC7, HEATR5A, MIR155HG, PDCD7, DNAH12, ABLIM1, ODAD3, MLPH, ARAP2, GPATCH2, ROPN1, TRPV4, CFAP43, LYPLA2P1, GNG13,
TMEM238, SEC61A1, B3GLCT, CCDC81, PLA1A, PIERCE1, CHST6, CIMAP3, CNPY2, KIF9, NEK9, IFT56, ESYT1, TMED10P1, ITGB4, TMEM67, REN, EIF2AK2, DNAI7, RSPH10B, IFI27L1, CHIC2, HERC2P4, UBL3, FAM86C2P,
MLF1, OPN1MW, TPPP3, BTC, MYH15, ROPN1L, ECM2, MARCHF10, SLC51B, PSAT1, SLC16A6, RIBC1, MRM1, CFAP73, LRRC69, SLC16A6P1, GSC, LRRC18, DNAI4, LOC100287728, FBXO30, DYNLT5, FXYD1, DDIAS, MNS1,
TTC29, P2RX6P, CST7, NME9, PHEX, TCTN1, DNALI1, PDCD11, OXNAD1, WLS, GLIS3, DYNC2H1, LRRC34, BAIAP3, GLB1L, MRPL57, CAT, ZC2HC1C, SGPL1, UQCC5, LEPR, CACNA2D3, ITPRID2, UBTD1, ACO1,
LINC00619, CFAP161, PIGN, PDIA3, AMFR, TMEM254, GRSF1, SPAG8, CIRBP, ECRG4, RSPH1, LRRC71, ACY1, IRX6, ATP1A2, DRC9, SEC11A, AGPAT5, RPGR, LINC00588, CXCL13, THOC2, SFTPD, C11orf97, KCNG3,
CKAP2, MRAP, CCDC39, PPP1R42, ING3, PTGR2, PCARE, SERINC5, ARMH1, IFT70A, GSTA3, ZNF132, RPN1, H4C2, SWAP70, UTP20, STK33, LDLRAD4, CFAP276, DNAH9, LGR4, ZMAT3, SYNPO2, DNA2, RTCB,
CYP39A1, POLD3, PARP12, SPEF1, PLEC, GATAD1, SLCO1B7, DCT, PTH, CTCFL, KCNJ13, LINC00305, IHH, GZF1, ANGEL1, OLFML2A, DYNLRB2, SPAG1, TCP11, MACF1, PASD1, GPSM2, CIMIP1, SLC25A13, ZSCAN18,
FAM182A, PLBD1, RFX2, AHNAK, TAS2R7, P2RX6, KIAA0319L, APRT, NRN1L, PTGS1, C10orf105, TANC1, SERPINA3, SELENOK, AXIN2, PIK3C2A, GAS2L2, PIGQ, UGT2B10, LOC220077, ZBBX, AMMECR1, IFT22, P3H2, FNDC3A,
HIPK1, SPAG17, MYL5, ART5, VEZF1, LRRC46, AAGAB, FRYL, RBM47, BMPR1B, SLC39A12, DYNLT2, NWD1, GRAMD2B, TTC7A, CEP135, ACCSL, HIBCH, AQP1, LYRM2, MARVELD2, LOC442293, PPIG, LRRC74B, PKP4,
SAXO1, NCBP1, DNAI3, LOC646626, ADAMTS16, CP, CFAP44, CMC4, MEP1A, SMAD3, SNX19, FAM86B1, ZNF473CR, OR10H1, CFAP126, SULT1B1, PTPN7, EZHIP, KCNE2, SLC27A5, HNRNPU, STMND1, ENKD1, ADAMTSL4-AS1, LIAS,
PPIL4, ARHGEF16, LIMS2, HSD17B8, MORN5, NRROS, SLC38A11, MYCBP, BNIP2, MGMT, CCNA1, MDH1B, SFXN5, PCM1, EMC2, CCDC146, C11orf16, ACAD11, TTYH1, GMCL2, LZTFL1, RMDN2, SLIRP-OT1, TMEM11, CHCHD5,
DAW1, WWOX, DHX33, DDIT4, RBPMS2, DPP7, LSM8, GPR75, SLC15A4, EFCAB11, ZNF524, RLN2, MTAP, MAGEB2, BLOC1S1, MITF, PMS2P2, PGAM5, MILR1, LOC100128164, NXF5, KRTCAP2, PTGER3, GPR107, CIMIP6,
CCDC181, CATIP, MUC20, BTD, MORN2, ACOT9, C20orf96, CNPY4, MAK, NUDT16L2P, DEK, KIF27, IQCK, PUS10, GGA2, CCDC170, GSTA2, THAP12, SMA4, CPSF2, OR4M1, YME1L1, CYTL1, EFCAB12, SIX4,
RBMX, MRPL23, LRRCC1, FOLR3, TMEM47, APOB, CFAP52, POM121L9P, HMGB1P16, USP2, TSTD3P, IDE, TBATA, SAXO2, COL9A2, CHDH, ANKRD26, SGMS2, RNF43, LOC145837, TYMSOS, GMPS, RGP1, CFAP47, LINC00886,
MORN1, STON1-GTF2A1L, TMEM63A, NMB, PDLIM5, CA13, WAPL, SIAE, CAPS2, PPM1K, EYA4, NEK4, SVIP, FBXO36, RWDD4, SYTL3, USP15, ABRAXAS1, SSPN, CRYGA, RAD21, WDR90, EFCAB6, KRT5, LOC729839,
FOLR1, H4C4, SLIT2, CCDC80, JDP2, ART3, COQ8B, PSIP1, PMS2P10, ADAM33, RABGAP1, KLHL29, HOXC4, HYAL1, FZD10-AS1, GINM1, PLAC8, TOM1, SEPTIN10, SPATA17, PNP, CAPN8, SLC12A4, MICALL1, RHBDD1,
CCDC148, SPICE1, LRGUK, EXPH5, CLN5, ITGA6, CLIC6, CIMAP1B, WDR49, GBP1, TTLL10, NEK11, FLJ45079, PIH1D2, DZIP1L, CCDC140, MED4, C12orf60, TSC22D2, PABPC4L, SSR3, CD27-AS1, CXCL5, WNT8B, SLC31A1,
GASK1B, TMEM141, COLQ, TXLNB, OMA1, PACRG, PPIC, PLEKHA7, CFAP77, SPATA6, DLEC1, NAA16, MRE11, SHPK, CENPBD2P, CNKSR1, FLJ38668, PLAC9, ABHD1, WFDC3, NTRK2, TGFB1, IL15, VWA8, SND1,
ZNF473, SLC27A3, MEST, TMEM150A, SNX29, MAGOHB, THAP10, SYTL1, FAP, FHAD1, TTC16, SNX31, SFRP5, SEC16B, HFM1, TMEM209, COBLL1, C9orf57, DPY19L2P2, SAXO4, TMEM243, ODAD2, SEPHS1, ZNF20, CD36,
LRTOMT, SEC14L2, RGS22, ANXA4, AKAP14, TOGARAM2, SLC60A2, RPA3, NPHP1, MYO7A, GCSH, TREX1, SPATA4, B9D1, GLT8D1, ERMP1, ZNF366, SLC29A1, NHLRC3, SAA4, PSMG1, CAVIN1, WDR3, PLPBP, IRF2,
KCTD20, IGSF9B, SHPRH, INE1, PRPS2, OR7G1, OR2H1, CFAP299, APCDD1, RNF144B, TTC21A, PTPRQ, LAYN, FAM86B3P, SUMF1, RAB40A, CRMA, CFAP144, TMEM187, ST8SIA6, DNAL1, LINC00310, PCDHGB4, LOC100287049, PHTF1,
PGK2, LOC399815, FNDC3B, PHKG1, PDP2, SNAP23, ST6GALNAC3, FCER2, COPRS, CCND3, CIMIP2B, HORMAD2, MGP, GLIPR1L2, WDR31, DUT, CAPSL, HHIP, POU5F1, CA5B, NIN, FGG, SLC16A12, ZNF432, CEP128,
WIPF1, SNRPD3, ZNF136, MAGOH, TMEM223, C8orf34, UNC119B, UBR4, C8orf76, KLHDC9, FAM74A4, JTB, SLC2A12, PCDHGA8, MIR1-1HG, KTN1, TRIM42, ATXN1, EMC3-AS1, UBR7, BLZF1, ZNRF3, OR8U9, ASS1, TRANK1,
SSX2IP, DSG1, DPH6, LOC729915, LOC653602, CAPS, RERG, CATSPER2, FAM81B, FABP12, ERAP1, NDUFS6, ZNF345, YIF1A, IGFBP7, EFHD1, COMP, VDR, HSPA14, DNAAF4, KIF6, SKIDA1, SCAF11, PLA2G4A, TNPO2,
RAB11B, NBR1, INPP4B, CLGN, AK7, LMCD1, SMC2, SF1, OSBPL11, TIFAB, NOXO1, HAPLN1, TMEM248, GRPEL1, HOXB-AS3, SYCE2, NDUFA2, GCNT4, TMIE, LMNB2, GALNT5, ABI2, MAGIX, PKM, ELP5,
CTAGE6, IL1RAPL2, PLTP, HMGXB3, HMBS, SLC13A4, OR10P1, PSMD4, HOATZ, PARG, USP54, DDOST, MTARC2, OR10A2, LRP6, HRCT1, SMPX, PPT1, OSTC, MRPL4, RBM17, CLN6, SLX9, ARHGEF26, EMC9,
ARMC3, GK3, PLEKHG4B, HOXA-AS2, HHAT, TREM1, CMTM3, MAMLD1, NRG3, FAM13A, ALK, SERPINF1, MRPL20, OSBPL1A, PROS1, RFX4, NPHP4, AFG1L, PTGER2, RDH11, FAM86C1P, ETAA1, ORC3, TACR1, CDC7,
CFAP58, NXF2, TFCP2L1, PSTPIP2, PMS2P3, CDC25B, CIMIP2C, PPP1R36, FZD5, PPM1J, DHRS4, OR2L2, H3Y1, RIPK2, SUSD5, PLEKHG5, FUT3, SURF1, CISD2, ADGRG1, EFTUD2, NPLOC4, S100A2, CLMN, GEM,
SURF4, NR2C1, ZNF446, CLEC11A, CACNG6, FYB2, KAZALD1, TASOR, FBXO15, ANKS6, ZMYND12, SLC25A10, AMOTL2, NMU, LILRA1, EEF1D, EP400, ZCCHC3, CD44, DRC3, ANKRD22, RBIS, METRN, ITPKA, STAP1,
DDIT4L, ZMYM6, TRIM39, LUM, TMX2, LINC00515, GNA14, TEKT1, ALG1, MFAP4, KRCC1, ENPP2, KDM5A, NIBAN1, TST, NAALADL2, RILPL2, ZFYVE16, PIAS3, ACAP2, GK, FLACC1, INCENP, EXT2, COX14,
CLEC9A, FOXK2, ARHGEF10L, LOC100132306, ZNF652, ADGRD1, PPIF, HMMR, CUBN, MX1, IZUMO1R, RAD54B, TRAF3IP2-AS1, GALNT1, SPATA42, LOC100190986, BBX, ENOSF1, NT5E, LMLN, GRIN2A, TNRC6B, ENDOV, IFT122, LAMA2,
RFXAP, RNF13, RIBC2, SNX13, TPRA1, AMT, RSPH14, MICAL3, ESR1, ZNF165, ALG5, IMPG2, MAP3K19, ACOT11, MAPDA, ANKK1, DNAI2, DKK2, CCDC102A, LOC100240734, PPP1R1C, CIB4, ICMT, PBXIP1, RAD23B,
INHA, NUDT15, ANKMY1, LPCAT3, USP36, CCDC159, IL18R1, ZMAT1, FBXO43, DRC1, RASL12, RNF135, SLC25A21-AS1, MKKS, VPS13D, FOXP1, NOL8, TAS2R60, BLTP3B, CBY1, WASF2, TMEM237, SOD3, RBBP8, ARMH3,
PI16, AGBL5, OR1I1, DENND2B, NR1D2, ERICH6, HESX1, LINC00312, CMTM6, TRDMT1, CFAP300, CHRND, GJA1, ANKFN1, WFS1, FITM2, KTN1-AS1, ZBTB10, EFCAB14, OSTCP1, TMC5, TCEAL9, LZIC, ARSD, GAB1,
PMP22, RDM1, AGTRAP, ING5, DDX52, EFEMP1, GBA3, TCEANC, ITGB7, RFTN2, CA2, ZNF474, A2ML1, ATP1A1-AS1, SCNN1D, FAM47E, SPAG6, EVA1A, PLEKHH1, LIMS1, RB1, FLNC, C22orf15, GDF6, USP38,
CFAP45, KRT10-AS1, NUCB2, IL17RC, CNTRL, CNBD2, NUDT9P1, RNF141, KRTAP8-1, DNAJC10, DNAAF6, OR2T2, MAPKAP1, IGSF1, IGF2, LINC00260, STRIP2, SLC22A1, LOC646127, AGBL2, DEPDC1, SCARNA17, ATRAID, LAMP1, C1orf87,
SBSPON, SLC24A4, SDC1, MYBL1, CMYA5, PAX9, UGT2A1, FBXL13, CFAP97, SLC4A4, DERL3, GSDMB, ATP5MC2, COL4A4, MCM4, ZNF22, LMAN1, CLYBL, PRND, ARL6IP4, SMCHD1, RHOBTB3, TMEM190, WWC1, KCNMA1,
DTYMK, LINC00174, MSH5, PALD1, TRIM31, CAST, GLUD1, ZIC3, ODAM, FXYD6, CCDC8, ARL4A, OXGR1, PGRMC1, AOX1, AOPEP, AKAP19, PHF3
